Pathway: Triosephosphate Isomerase Deficiency
Species: Homo sapiens
Database: PathWhiz, Enrichment Map gene sets
Identifier: PW122107

Genes (18):
ALDOA, ENO1, FBP1, G6PC1, GALM, GAPDH, GPI, HK2, MDH2, MPC1, PANK4, PCK1, PGAM1, PGAM2, PGM1, SLC25A11, SLC2A2, TPI1
